Organism: Rattus norvegicus
Source: Rat Genome Database disease ontology annotations
Evidence codes: ISO sequence orthology

Genes annotated directly (2):
- Sqstm1 (sequestosome 1): ISO from ClinVar PMID:11473345
- Tnfrsf11a (TNF receptor superfamily member 11A): ISO from OMIM; ISO from ClinVar PMID:10615125

Disease: Paget disease of bone 2
A Paget's disease of bone that has material basis in heterozygous mutation in the TNFRSF11A gene, which encodes RANK, on chromosome 18q21.
Identifier: DOID:0081365
Synonyms: Paget's disease of bone 2; PDB2
Parent terms: is a autosomal dominant disease; is a Paget disease of bone
